Organism: Homo sapiens
Source: Harmonizome dataset GeneRIF Biological Term Annotations
Set type: biological term
Association: gene-biological term associations from literature-supported statements describing functions of genes
Measurement: association by literature curation

Genes (7):
HLA-DQB1, HLA-A, HLA-C, HLA-DRB3, CIITA, HLA-B, HLA-DRB1

Set: drb10301
